# craniosynostosis 7

Organism: Rattus norvegicus
Source: Rat Genome Database disease ontology annotations
Evidence codes: ISO sequence orthology

A craniosynostosis characterized by skull deformity and the inability of the skull's growth to keep up with the developing brain that has material basis in a weakly penetrant heterozygous mutation in the SMAD6 gene on chromosome 15q22, typically with the risk allele of a common variant near the BMP2 gene on chromosome 20p12, resulting in potential intracranial pressure elevation.

Genes annotated directly (2):
- Bmp2 (bone morphogenetic protein 2): ISO from ClinVar
- Smad6 (SMAD family member 6): ISO from ClinVar PMID:17576681 | susceptibility, ISO from OMIM

Identifier: DOID:0060912
Synonyms: craniosynostosis 7, digenic; CRS7; CRS7, DIGENIC
Parent terms: is a digenic disease; is a craniosynostosis
